Organism: Homo sapiens
Source: Enrichr library GTEx Tissues V8 2023
Set type: genes expressed above or below average in a tissue or tissue sample
Resource: https://gtexportal.org/home/

Up-regulated or higher (100):
CCL23, SMAD6, SHROOM4, SFTPC, RS1, ROS1, ICAM1, ACVRL1, HYAL2, RAMP3, RBMS2, NCKAP5, SFTPB, MS4A15, SCGB3A2, TFPI, ANOS1, CACNA2D2, SFTPD, WNT2, NKD2, IL7R, SFTA2, TBX4, NAPSA,
CASS4, CLIC2, PAG1, PTGIR, CTSH, GALNT18, TEK, SUSD2, CALCRL, VEGFD, SLC34A2, SLC6A4, UNC13B, ADGRL2, HECW2, EPAS1, SCGB1A1, LAMP3, SLCO4A1, TCF21, GPC3, ADAMTS8, SLC39A8, SLCO2A1, LTK,
RSPO4, COX4I2, DRAM1, LPCAT1, A2M, SFTPA1, C20orf202, LAMC3, WNT3A, PHEX, DOCK4, FCN3, PLA1A, GGTLC1, OLR1, STARD8, ADGRF5, GPRC5A, CEACAM6, AGER, RGCC, RTKN2, CCDC102B, PCDH17, SLIT2,
TFEC, TAL1, ABCA3, VIPR1, ATP11A, INMT, PTPRB, PLEKHH2, TNIP3, COL6A5, SFTPA2, CROCC2, PODXL, EMP2, MSR1, PAPSS2, COL6A6, TMEM100, NDNF, FGFR4, IL33R, FOLR1, RP1, TBX2, IL15RA

Gene set: Lung Female 60-69
